Organism: Caenorhabditis elegans
Source: Alliance of Genome Resources disease annotations
Evidence codes: IEA electronic annotation

Associated genes (1):
- gsp-1 (Serine/threonine-protein phosphatase PP1-alpha): implicated via orthology, IEA based on PPP1CB (Hsa)

Disease: Noonan syndrome-like disorder with loose anagen hair 2
A Noonan syndrome-like disorder with loose anagen hair that has material basis in heterozygous mutation in the PPP1CB gene on chromosome 2p23.
Identifier: DOID:0080693
Synonyms: NSLH2; PPP1CB-RELATED CONDITION
Parent terms: is a Noonan syndrome-like disorder with loose anagen hair
